Transcription factor: TLX3 (T cell leukemia homeobox 3)
Species: Homo sapiens
Database: ChEA3 tissue library, ovary
Content: genes co-expressed with the factor in samples of this tissue

Co-expressed genes (300):
PITX3, BEGAIN, C11orf86, LRRC26, TGFBR3L, CTD-2139B15.1, HES4, PRSS57, CITED4, RP11-350O14.18, ADAT3, FSTL3, AMH, MFSD12, SYCE1L, PPDPFL, PPP1R35, SLC38A9, BHLHA9, SLC22A14, SNAI1P1, RP11-192H23.4, C11orf91, GPX4, HMG20B,
FAM229A, MYDGF, PODXL2, IRX1P1, BHLHE23, HR, SPDYC, PRR23A, ENDOG, PCSK1N, TLE6, PDF, SAPCD2P4, RP11-404P21.9, ZFP57, BAG1, CYP46A4P, FOXC2, SAC3D1, CA9, NKX2-5, FLYWCH2, C15orf40, PRTN3, HOXA11,
HAGHL, ATP5F1D, WNT6, GAL, RP11-403B2.3, COMTD1, LSM7, PGM5P4, LRFN4, RP1-215K18.4, ALPI, FOXF2, HOXC11, SEMA3B, EVX1, C1orf122, ZNRF4, GALR2, SMOX, CRYBB3, SAP30, IMPA2, RP11-411G2.1, AC005559.3, SF3A2,
TIMM13, AC007325.4, RP11-80H5.5, RASD2, CTU1, AC004556.1, PGP, VKORC1, RP11-498M14.2, AURKAIP1, FAAHP1, KRT7, CFD, CD320, LOC440461, CTC-280C13.1, RP1-85D24.1, ANTKMT, TMEM238, ANKRD13B, MZT2B, RP11-195F19.5, SNRPCP18, NT5C, DYNC2I2,
MNX1, AK4P3, TSR3, IRGC, CPS1, ABHD17AP8, SMOC1, LINC01556, SCT, ELK1P1, MSH5-SAPCD1, RP5-965K10.3, SCAND1, GRAMD4P5, CHCHD10, RP11-690C23.4, TSPO, NICOL1, CKB, ABHD17A, SLC16A6, CISD3, SIRT6, RCCD1, PRDM12,
RPS24P17, BSG, RP11-577H5.1, RP11-2C24.5, OR2AI1P, LAGE3, TUSC2, CHRNA9, RPS15, RP11-10I6.2, UBALD1, KB-1027C11.4, PAXX, RP11-723C11.2, RP11-616M22.9, RP11-368M16.10, RP3-426I6.2, MTARC1, IGFL1P1, MMP17, L1CAM, RAET1G, RP11-274B21.3, GLRX2, SLC16A3,
CCDC85B, CLPP, MCRIP2, OTULINL, HTRA2, RP11-977G19.10, NDUFS6, UQCR11, MAPK4, F8A3, UFSP1, RP11-184C23.4, TMEM160, HSD17B10, ASPHD1, PRR22, CDA, RP11-666O2.5, NPY4R2, HPCAL1, RP5-862K6.4, BARHL1, TMEM89, TGFBR1, SERPINB6,
CDKN2A, CHAC2, CCND3, MYPN, TRIR, DOHH, POLR2E, CCN5, SMIM45, ADM5, TEKTIP1, TPGS1, KIFC3, AVPI1, MRPS24, MEX3D, MRPS34, CFAP119, RP5-891H21.5, RP11-366M4.19, METRN, GNG11, KRT8P42, NPDC1, ANKRD9,
RP11-546B8.6, RP11-573D15.1, NCS1, GAMT, MBD3, OXCT2, TUBA4A, TENT5B, AFG2B, MACROD1, RPS2P5, ZNHIT2, GAS2L1, MXD3, SLC12A3, FIBCD1, HCN2, C8orf58, NANOS2, MIF, RPP25, FDX2, HOXA10, CLTB, ACADVL,
BCAR1P2, TIMP4, KYAT1, DOT1L, RPS19BP1, DNLZ, ZCCHC13, TP53I13, PAQR4, WDR54, AC254788.1, FOXL2, B3GAT3, RP1-228P16.1, NDUFB11, CNFN, BASP1, DPP7, CIB1, CCNO, CT83, PKMYT1, RPUSD3, RP11-313M3.1, RP11-347H15.6,
RTP2, MICOS13, RPL23AP1, PRR25, TROAP, NT5M, CRTAP, MAD2L2, PDXP, SNTA1, GGT4P, PGK1, HPDL, BCAR1P1, MYO1E, AC007969.5, RP11-348M3.2, HOXC13, PHLDA2, ID1, PITX1, RP11-5A19.5, PPAN, PON2, PIN1,
SDF4, MRPL12, RPS15P9, C1QTNF6, LRRC45, STRA13, PGAM1, TMUB1, ALDH3B1, CPLX1, RNF126, ATAD3A, MCAT, TRAF4, RP11-483E23.4, PCNPP1, BMP2, LMO1, RP4-655L22.4, PLP2, OVCA2, NAA80, RRM1, MRPS25, PRDX4
